homologous chromosome segregation
Canis lupus familiaris, Gene Ontology annotations

The cell cycle process in which replicated homologous chromosomes are organized and then physically separated and apportioned to two sets during the first division of the meiotic cell cycle. Each replicated chromosome, composed of two sister chromatids, aligns at the cell equator, paired with its homologous partner; this pairing off, referred to as synapsis, permits genetic recombination. One homolog (both sister chromatids) of each morphologic type goes into each of the resulting chromosome sets.

Identifier: GO:0045143
Synonyms: meiosis I, chromosome segregation
Parent terms: is a meiotic chromosome segregation; part of meiosis I
Child terms with annotated genes: homologous chromosome pairing at meiosis (29); meiotic metaphase I homologous chromosome alignment (1); chromosome localization to nuclear envelope involved in homologous chromosome segregation (5)
Aspect: biological process
Evidence codes: IBA biological aspect of ancestor; IEA electronic annotation

Genes annotated directly (4):
- MEIKIN (meiotic kinetochore factor): involved in, IBA; IEA
- PTTG1 (PTTG1 regulator of sister chromatid separation, securin): involved in, IBA; IEA
- SGO1 (shugoshin 1): involved in, IBA
- SGO2 (shugoshin 2): involved in, IBA

Further genes annotated to more specific terms (31):
- BAG6 (BAG cochaperone 6)
- C14orf39
- C1orf146
- CENPC (centromere protein C)
- DMC1 (DNA meiotic recombinase 1)
- FANCD2 (FA complementation group D2)
- FBXO47 (F-box protein 47)
- HORMAD1 (HORMA domain containing 1)
- HORMAD2 (HORMA domain containing 2)
- IHO1 (interactor of HORMAD1 1)
- KASH5 (KASH domain containing 5)
- MEI4 (meiotic double-stranded break formation protein 4)
- MEIOB (meiosis specific with OB-fold)
- MEIOC (meiosis specific with coiled-coil domain)
- MSH5 (mutS homolog 5)
- PSMC3IP (PSMC3 interacting protein)
- RNF212 (ring finger protein 212)
- RNF212B (ring finger protein 212B)
- SPATA22 (spermatogenesis associated 22)
- SUN1 (Sad1 and UNC84 domain containing 1)
- SYCE1 (synaptonemal complex central element protein 1)
- SYCE1L (synaptonemal complex central element protein 1 like)
- SYCE2 (synaptonemal complex central element protein 2)
- SYCE3 (synaptonemal complex central element protein 3)
- SYCP1 (synaptonemal complex protein 1)
- TERB1 (telomere repeat binding bouquet formation protein 1)
- TERB2 (telomere repeat binding bouquet formation protein 2)
- TEX11 (testis expressed 11)
- TEX12 (testis expressed 12)
- TEX15 (testis expressed 15, meiosis and synapsis associated)
- TRIP13 (thyroid hormone receptor interactor 13)
